Organism: Homo sapiens
Source: KEA3, KinomeScan library
Content: kinases bound by a drug in KINOMEscan assays

Kinases bound (24):
ULK2, BMPR1B, DCLK1, INSRR, PTK2B, TNK2, IGF1R, EGFR, TNK1, FES, NUAK2, PLK4, ULK1, PTK2, ALK, LTK, FER, STK33, INSR, FLT3, LRRK2, ROS1, GAK, ABL1

Set: NVP-TAE684
